Organism: Mus musculus
Source: miEAA, NPInter precursor

microRNAs (1):
mmu-mir-29a

microRNA set: NONMMUG020674
